Set: Mature B-Cell Neoplasm
Species: Homo sapiens
Database: Harmonizome dataset DisGeNET Gene-Disease Associations
Link: https://www.disgenet.org/browser/0/1/0/C1334633
Set type: disease
Association: gene-disease associations curated from genetic association studies
Measurement: genetic association by data aggregation from genome-wide association and other genetic association studies

Genes (11):
SLC14A2, GRAMD1B, LPP, CD200, SOX11, BRAF, CYBC1, MYC, PLAT, BCL2, CD86
